# staurosporine

Organism: Homo sapiens
Source: DSigDB
Evidence: PubChem bioassay activity

Targets (113):
- MAP2K6 (mitogen-activated protein kinase kinase 6): 3.4 uM
- STK3 (serine/threonine kinase 3): 0.18 uM
- STAT3 (signal transducer and activator of transcription 3)
- PAK6 (p21 (RAC1) activated kinase 6): 0.57 uM
- PAK4 (p21 (RAC1) activated kinase 4): 6.3 uM
- CAMKK1 (calcium/calmodulin dependent protein kinase kinase 1): 0.039 uM
- DAPK3 (death associated protein kinase 3): 1.0 uM
- FLT3 (fms related receptor tyrosine kinase 3): 2.1 uM; None 2.4 uM; None 2.5 uM; None 2.9 uM
- NUAK1 (NUAK family kinase 1): 4.4 uM
- PTBP1 (polypyrimidine tract binding protein 1)
- SLC5A7 (solute carrier family 5 member 7)
- MARK2 (microtubule affinity regulating kinase 2): 0.7 uM
- CAMK1D (calcium/calmodulin dependent protein kinase ID): 1.1 uM
- APP (amyloid beta precursor protein)
- CLK4 (CDC like kinase 4): 9.6 uM
- CASP1 (caspase 1)
- CAMK2B (calcium/calmodulin dependent protein kinase II beta): 1.3 uM
- KIT (KIT proto-oncogene, receptor tyrosine kinase): 0.64 uM; None 9.5 uM
- MCL1 (MCL1 apoptosis regulator, BCL2 family member)
- IKBKE (inhibitor of nuclear factor kappa B kinase subunit epsilon): 5.1 uM
- PRKCH (protein kinase C eta): 4.8 uM
- MAP3K9 (mitogen-activated protein kinase kinase kinase 9): 10.0 uM
- NLRP3 (NLR family pyrin domain containing 3)
- PIM1 (Pim-1 proto-oncogene, serine/threonine kinase): 3.2 uM
- TNFSF10 (TNF superfamily member 10)
- XBP1 (X-box binding protein 1): Absolute IC50 (XBP1) 0.66 uM
- JAK3 (Janus kinase 3): 10.0 uM
- NTRK1 (neurotrophic receptor tyrosine kinase 1): 4.0 uM
- MITF (melanocyte inducing transcription factor)
- TNIK (TRAF2 and NCK interacting kinase): 4.7 uM
- MAP2K3 (mitogen-activated protein kinase kinase 3): 5.0 uM
- NFKB1 (nuclear factor kappa B subunit 1)
- MARK1 (microtubule affinity regulating kinase 1): 4.0 uM
- STK33 (serine/threonine kinase 33): 1.8 uM
- MAP2K1 (mitogen-activated protein kinase kinase 1): Potency 0.1 uM
- PKN1 (protein kinase N1): 1.3 uM
- YWHAB (tyrosine 3-monooxygenase/tryptophan 5-monooxygenase activation protein beta)
- MDM4 (MDM4 regulator of p53)
- NPY1R (neuropeptide Y receptor Y1)
- MAP4K1 (mitogen-activated protein kinase kinase kinase kinase 1): 4.3 uM
- CAMK2G (calcium/calmodulin dependent protein kinase II gamma): 0.55 uM
- RGS4 (regulator of G protein signaling 4)
- GPR55 (G protein-coupled receptor 55): IC50 3.18033 uM
- PAK3 (p21 (RAC1) activated kinase 3): 7.1 uM
- CDK2 (cyclin dependent kinase 2): 7.0 uM
- BRSK2 (BR serine/threonine kinase 2): 3.5 uM
- NTRK2 (neurotrophic receptor tyrosine kinase 2): 3.8 uM
- KCNJ1 (potassium inwardly rectifying channel subfamily J member 1)
- PIM3 (Pim-3 proto-oncogene, serine/threonine kinase): 0.51 uM
- ATAD5 (ATPase family AAA domain containing 5): Potency 0.5174 uM
- PRKD1 (protein kinase D1): DR_IC50uM_Run1 0.1 uM
- TNK1 (tyrosine kinase non receptor 1): 2.5 uM
- STK4 (serine/threonine kinase 4): 0.19 uM
- MDM2 (MDM2 proto-oncogene)
- CLK2 (CDC like kinase 2): 8.2 uM
- EGFR (epidermal growth factor receptor): Potency 0.0056 uM; Potency 0.0398 uM; Potency 0.3548 uM; Potency 0.3981 uM
- MRGPRX1 (MAS related GPR family member X1)
- CAMKK2 (calcium/calmodulin dependent protein kinase kinase 2): 0.16 uM
- PRKCD (protein kinase C delta): 1.5 uM
- MARK4 (microtubule affinity regulating kinase 4): 5.4 uM
- MAP3K5 (mitogen-activated protein kinase kinase kinase 5)
- DAPK1 (death associated protein kinase 1): 1.4 uM
- AAK1 (AP2 associated kinase 1): 1.2 uM
- S1PR3 (sphingosine-1-phosphate receptor 3)
- CAMK2A (calcium/calmodulin dependent protein kinase II alpha): 0.16 uM
- PIM2 (Pim-2 proto-oncogene, serine/threonine kinase): 1.9 uM
- NPY2R (neuropeptide Y receptor Y2)
- NPSR1 (neuropeptide S receptor 1): Potency 6.3096 uM
- DIRAS1 (DIRAS family GTPase 1)
- RPS6KA2 (ribosomal protein S6 kinase A2): 8.9 uM
- PKN2 (protein kinase N2): 2.5 uM
- PAK1 (p21 (RAC1) activated kinase 1): 0.57 uM
- JAK2 (Janus kinase 2): irf1 Inhibition [HEL cells] (IC50) 0.0044 uM; irf1 Inhibition [Ba/F3 cells] (IC50) 0.028 uM; JAK2V617F Inhibition (IC50) 8.9 uM
- PDGFRB (platelet derived growth factor receptor beta): 1.8 uM
- PHKG1 (phosphorylase kinase catalytic subunit gamma 1): 0.65 uM
- PAK5 (p21 (RAC1) activated kinase 5): 1.2 uM
- VCP (valosin containing protein)
- NLRP1 (NLR family pyrin domain containing 1)
- SIK1 (salt inducible kinase 1): 2.2 uM
- SRPK1 (SRSF protein kinase 1): 5.5 uM
- SIK2 (salt inducible kinase 2): 1.1 uM
- DAPK2 (death associated protein kinase 2): 1.6 uM
- PDPK1 (3-phosphoinositide dependent protein kinase 1): 1.7 uM
- S1PR1 (sphingosine-1-phosphate receptor 1): IC50 0.662 uM
- CHEK1 (checkpoint kinase 1): 3.2 uM
- PRKCE (protein kinase C epsilon): 0.25 uM
- SLK (STE20 like kinase): 0.024 uM
- BMP2K (BMP2 inducible kinase): 5.6 uM
- PHKG2 (phosphorylase kinase catalytic subunit gamma 2): 0.14 uM
- AXL (AXL receptor tyrosine kinase): 6.8 uM
- PLA2G7 (phospholipase A2 group VII)
- NUAK2 (NUAK family kinase 2): 0.086 uM
- PRKACA (protein kinase cAMP-activated catalytic subunit alpha): AC50_uM 0.126 uM
- DMPK (DM1 protein kinase): 3.5 uM
- CLK3 (CDC like kinase 3)
- STK16 (serine/threonine kinase 16)
- STAT1 (signal transducer and activator of transcription 1)
- PREPL (prolyl endopeptidase like)
- S1PR4 (sphingosine-1-phosphate receptor 4): IC50 0.183 uM
- SELE (selectin E)
- MAP4K2 (mitogen-activated protein kinase kinase kinase kinase 2)
- APAF1 (apoptotic peptidase activating factor 1)
- KCNQ1 (potassium voltage-gated channel subfamily Q member 1)
- PTK2B (protein tyrosine kinase 2 beta): 3.5 uM
- MARK3 (microtubule affinity regulating kinase 3): 3.0 uM
- PRKCQ (protein kinase C theta): 8.5 uM
- NPBWR1 (neuropeptides B and W receptor 1)
- CSNK2A2 (casein kinase 2 alpha 2): 6.5 uM
- PAK2 (p21 (RAC1) activated kinase 2): 3.1 uM
- KLF5 (KLF transcription factor 5)
- MAP4K3 (mitogen-activated protein kinase kinase kinase kinase 3): 8.2 uM
- PDGFRA (platelet derived growth factor receptor alpha): 10.0 uM
- PPME1 (protein phosphatase methylesterase 1)
